post-traumatic stress disorder
Rattus norvegicus, Rat Genome Database disease ontology annotations

An anxiety disorder which results from a traumatic experience that results in psychological trauma.

Identifier: DOID:2055
Synonyms: acute post traumatic stress disorder; chronic post traumatic stress disorder; delayed onset post traumatic stress disorder; post-traumatic neuroses; posttraumatic neuroses; posttraumatic stress disorder
Parent terms: is a anxiety disorder; is a acute stress disorder
Evidence codes: IDA direct assay; IEP expression pattern; IMP mutant phenotype; ISO sequence orthology

Genes annotated directly (22):
- Casp9 (caspase 9): IEP PMID:25331812
- Cnr2 (cannabinoid receptor 2): ISO from CTD PMID:34262461
- Bax (BCL2 associated X, apoptosis regulator): IEP PMID:23381833
- Fkbp5 (FKBP prolyl isomerase 5): ISO from ClinVar PMID:18349090
- Ank3 (ankyrin 3): ISO PMID:23796624
- Oprm1 (opioid receptor, mu 1): severity, ISO PMID:22143634
- Casp12 (caspase 12): IEP PMID:25331812
- Grin2a (glutamate ionotropic receptor NMDA type subunit 2A): treatment, IEP PMID:28791385
- Wfs1 (wolframin ER transmembrane glycoprotein): treatment, IEP PMID:17968352
- Nr3c1 (nuclear receptor subfamily 3, group C, member 1): IEP PMID:21584742
- Sigmar1 (sigma non-opioid intracellular receptor 1): treatment, IMP PMID:28791385
- Mdm2 (MDM2 proto-oncogene): IDA PMID:23174211
- Cacna1c (calcium voltage-gated channel subunit alpha1 C): ISO from ClinVar PMID:32332995
- Bdnf (brain-derived neurotrophic factor): susceptibility, ISO PMID:23319005 | treatment, IEP PMID:28791385
- Fos (Fos proto-oncogene, AP-1 transcription factor subunit): disease progression, ISO PMID:27421892
- Tph2 (tryptophan hydroxylase 2): treatment, IEP PMID:31494960
- Hspa5 (heat shock protein family A (Hsp70) member 5): IEP PMID:25331812
- Bcl2 (BCL2, apoptosis regulator): IEP PMID:23381833
- Ntrk2 (neurotrophic receptor tyrosine kinase 2): IEP PMID:20863519
- Pdia3 (protein disulfide isomerase family A, member 3): IEP PMID:25331812
- Cnr1 (cannabinoid receptor 1): ISO from CTD PMID:34262461
- Il2 (interleukin 2): ISO PMID:21714072
